histone arginine methylation (GO:0034969)
Mus musculus, miEAA, GO Annotations indirect mature

microRNAs (2):
- mmu-miR-15a-5p
- mmu-miR-425-5p
